# Elevated expression in Microglia (cell type) (part 2 of 2)

Organism: Homo sapiens
Source: Human Protein Atlas

Genes, continued:
- CHST11: (cell type enhanced, 1430.3 nCPM)
- LRRC69: (cell type enhanced, 63.1 nCPM)
- CLDN23: (cell type enhanced, 1.9 nCPM)
- CCL3: (cell type enhanced, 35.0 nCPM)
- MED17: (cell type enhanced, 33.9 nCPM)
- SKAP2: (cell type enhanced, 524.9 nCPM)
- BLOC1S5: (cell type enhanced, 5.1 nCPM)
- ZNF713: (cell type enhanced, 13.0 nCPM)
- TAF15: (cell type enhanced, 187.5 nCPM)
- ALKBH6: (cell type enhanced, 5.8 nCPM)
- GPRIN3: (cell type enhanced, 207.8 nCPM)
- EVI2A (ecotropic viral integration site 2A): (cell type enhanced, 19.4 nCPM)
- GNG10: (cell type enhanced, 26.0 nCPM)
- SOWAHD: (cell type enhanced, 5.9 nCPM)
- GSTT2B: (cell type enhanced, 1.9 nCPM)
- SEMA7A: (cell type enhanced, 10.6 nCPM)
- SIGLEC16: (cell type enhanced, 4.7 nCPM)
- KANSL1 (KAT8 regulatory NSL complex subunit 1): (cell type enhanced, 790.8 nCPM)
- RBSN: (cell type enhanced, 28.1 nCPM)
- SPECC1: (cell type enhanced, 313.2 nCPM)
- PCNX2 (pecanex 2): (cell type enhanced, 601.4 nCPM)
- ENTPD1: (cell type enhanced, 633.7 nCPM)
- NEURL4: (cell type enhanced, 7.9 nCPM)
- SLX1A: (cell type enhanced, 7.1 nCPM)
- ZNF100: (cell type enhanced, 93.6 nCPM)
- PTPRCAP: (cell type enhanced, 7.4 nCPM)
- AC145212.1: (group enriched, 116.3 nCPM)
- TRIM22: (cell type enhanced, 187.9 nCPM)
- H3-7: (cell type enhanced, 2.2 nCPM)
- SCHIP1: (cell type enhanced, 37.4 nCPM)
- CHD7: (cell type enhanced, 384.4 nCPM)
- GIMAP2: (cell type enhanced, 27.6 nCPM)
- ITIH4: (cell type enhanced, 12.7 nCPM)
- ASCL4: (cell type enhanced, 9.9 nCPM)
- IFITM10: (cell type enhanced, 6.8 nCPM)
- DIP2B: (cell type enhanced, 778.7 nCPM)
- DISC1: (cell type enhanced, 1143.7 nCPM)
- TMEM35B: (cell type enhanced, 1.1 nCPM)
- L3MBTL1: (cell type enhanced, 14.8 nCPM)
- NCK2: (cell type enhanced, 297.5 nCPM)
- TMEM119: (cell type enhanced, 57.8 nCPM)
- TMC8 (transmembrane channel like 8): (cell type enhanced, 82.2 nCPM)
- METTL9: (cell type enhanced, 121.5 nCPM)
- SPNS1: (cell type enhanced, 17.3 nCPM)
- TCF19: (cell type enhanced, 2.5 nCPM)
- HNRNPL: (cell type enhanced, 51.6 nCPM)
- AP3S2: (cell type enhanced, 77.8 nCPM)
- PAM16 (presequence translocase associated motor 16): (cell type enhanced, 19.6 nCPM)
- TADA2A: (cell type enhanced, 42.2 nCPM)
- SULT1A3: (cell type enhanced, 3.3 nCPM)
- ANOS1: (cell type enhanced, 186.8 nCPM)
- KCTD11: (cell type enhanced, 2.6 nCPM)
- FFAR4: (cell type enhanced, 30.0 nCPM)
- GLDN: (group enriched, 221.0 nCPM)
- B3GALT4: (cell type enhanced, 7.2 nCPM)
- LRCH4 (leucine rich repeats and calponin homology domain containing 4): (cell type enhanced, 14.1 nCPM)
- ZFP41: (cell type enhanced, 6.3 nCPM)
- NUDT3: (cell type enhanced, 697.1 nCPM)
- TOPORS: (cell type enhanced, 23.2 nCPM)
- TGIF2: (group enriched, 78.3 nCPM)
- BBS1: (group enriched, 20.7 nCPM)
- JAM2 (junctional adhesion molecule 2): (cell type enhanced, 101.3 nCPM)
- PRORP: (group enriched, 63.4 nCPM)
- RCC2: (cell type enhanced, 86.5 nCPM)
- SEMA4D: (cell type enhanced, 235.2 nCPM)
- KCNC3: (cell type enhanced, 39.9 nCPM)
- NRL: (cell type enhanced, 9.3 nCPM)
- FYB1: (cell type enhanced, 985.5 nCPM)
- HIGD1C: (cell type enhanced, 7.2 nCPM)
- FCGR2C: (group enriched, 13.2 nCPM)
- PROX2: (cell type enhanced, 9.6 nCPM)
- PSMA2: (cell type enhanced, 4.2 nCPM)
- PTEN: (cell type enhanced, 280.4 nCPM)
- SPECC1L: (group enriched, 208.5 nCPM)
- DENND4B: (cell type enhanced, 64.9 nCPM)
- CEACAM21: (cell type enhanced, 35.5 nCPM)
- IFFO1: (cell type enhanced, 43.8 nCPM)
- WNT2B (Wnt family member 2B): (cell type enhanced, 150.1 nCPM)
- GMPR2: (cell type enhanced, 12.0 nCPM)
- PDCD6: (cell type enhanced, 53.4 nCPM)
- ARL17A: (cell type enhanced, 31.9 nCPM)
- PIK3R6: (cell type enhanced, 45.0 nCPM)
- GALNT2 (polypeptide N-acetylgalactosaminyltransferase 2): (cell type enhanced, 478.9 nCPM)
- GET4: (group enriched, 16.1 nCPM)
- SYT6: (cell type enhanced, 127.0 nCPM)
- CEP63 (centrosomal protein 63): (cell type enhanced, 99.8 nCPM)
- CMKLR1: (cell type enhanced, 98.4 nCPM)
- UBE2W: (cell type enhanced, 332.0 nCPM)
- DIAPH2: (cell type enhanced, 1164.1 nCPM)
- LHFPL2: (cell type enhanced, 837.1 nCPM)
- SLC37A4: (cell type enhanced, 12.8 nCPM)
- LYNX1: (cell type enhanced, 6.5 nCPM)
- APAF1: (cell type enhanced, 136.5 nCPM)
- THNSL1: (cell type enhanced, 7.6 nCPM)
- APBB1IP: (cell type enhanced, 2215.0 nCPM)
- TRPM2: (cell type enhanced, 177.7 nCPM)
- RCBTB2: (cell type enhanced, 164.0 nCPM)
- IDS: (cell type enhanced, 55.1 nCPM)
- BIVM: (group enriched, 24.9 nCPM)
- ADAMTS10 (ADAM metallopeptidase with thrombospondin type 1 motif 10): (cell type enhanced, 69.4 nCPM)
- CHN2: (cell type enhanced, 461.3 nCPM)
- RPS6KA1: (cell type enhanced, 80.3 nCPM)
- VPS11: (cell type enhanced, 12.0 nCPM)
- FOXP2: (cell type enhanced, 864.9 nCPM)
- MARF1 (meiosis regulator and mRNA stability factor 1): (cell type enhanced, 57.3 nCPM)
- ERI1 (exoribonuclease 1): (cell type enhanced, 28.8 nCPM)
- CTTNBP2NL: (cell type enhanced, 346.1 nCPM)
- APOC2: (cell type enriched, 296.3 nCPM)
- UNC93B1: (cell type enhanced, 79.6 nCPM)
- TLR3: (cell type enhanced, 28.6 nCPM)
- PTGR2: (cell type enhanced, 12.5 nCPM)
- ZBTB4: (cell type enhanced, 36.9 nCPM)
- SIGLEC11: (cell type enriched, 29.8 nCPM)
- CFAP74 (cilia and flagella associated protein 74): (cell type enhanced, 35.7 nCPM)
- DUSP16: (cell type enhanced, 90.3 nCPM)
- HPS1: (cell type enhanced, 45.2 nCPM)
- C3AR1: (cell type enhanced, 79.2 nCPM)
- ORAI1 (ORAI calcium release-activated calcium modulator 1): (cell type enhanced, 6.4 nCPM)
- SLC43A3: (cell type enhanced, 5.6 nCPM)
- DCP1B (decapping mRNA 1B): (cell type enhanced, 46.6 nCPM)
- HDAC9: (cell type enhanced, 1354.3 nCPM)
- MICB: (cell type enhanced, 7.2 nCPM)
- P2RY13: (cell type enhanced, 265.2 nCPM)
- HRH2: (cell type enhanced, 61.4 nCPM)
- EEF2K: (cell type enhanced, 33.6 nCPM)
- CC2D2B: (cell type enhanced, 83.2 nCPM)
- CH25H: (cell type enhanced, 100.6 nCPM)
- STRADA: (cell type enhanced, 86.7 nCPM)
- BTK: (cell type enhanced, 60.1 nCPM)
- BLNK: (cell type enhanced, 703.1 nCPM)
- SRD5A3: (cell type enhanced, 9.2 nCPM)
- SGK3: (cell type enhanced, 234.5 nCPM)
- HAUS4: (cell type enhanced, 37.7 nCPM)
- HSPA6 (heat shock protein family A (Hsp70) member 6): (cell type enriched, 14.7 nCPM)
- DIABLO: (cell type enhanced, 14.0 nCPM)
- CEBPA: (cell type enhanced, 87.3 nCPM)
- IKZF1: (cell type enhanced, 498.3 nCPM)
- CARD9: (cell type enriched, 22.7 nCPM)
- CTNND1: (cell type enhanced, 134.0 nCPM)
- MED22: (cell type enhanced, 8.2 nCPM)
- GOLGA8M: (cell type enhanced, 3.8 nCPM)
- SMN2: (cell type enhanced, 7.5 nCPM)
- ZBTB22: (cell type enhanced, 3.8 nCPM)
- EIF4A1: (cell type enhanced, 81.7 nCPM)
- ZNF311 (zinc finger protein 311): (cell type enhanced, 3.4 nCPM)
- BGLAP: (cell type enhanced, 1.5 nCPM)
- FNIP1: (group enriched, 234.3 nCPM)
- CD4: (cell type enhanced, 130.8 nCPM)
- TM6SF1: (cell type enhanced, 216.0 nCPM)
- NOP2: (cell type enhanced, 13.0 nCPM)
- ABI3: (cell type enhanced, 33.7 nCPM)
- AGAP6: (cell type enhanced, 13.8 nCPM)
- XAF1: (cell type enhanced, 125.0 nCPM)
- TRIM34: (cell type enriched, 27.7 nCPM)
- SERF1A: (cell type enhanced, 1.6 nCPM)
- BRINP2: (cell type enhanced, 34.1 nCPM)
- AP1B1: (cell type enhanced, 264.6 nCPM)
- PCDHGB6 (protocadherin gamma subfamily B, 6): (cell type enhanced, 1.1 nCPM)
- DENND11: (cell type enhanced, 184.9 nCPM)
- PIK3CD: (cell type enhanced, 153.2 nCPM)
- RGPD5: (group enriched, 3.9 nCPM)
- LENG8: (cell type enhanced, 115.5 nCPM)
- NRM: (cell type enhanced, 2.0 nCPM)
- ARHGAP4: (cell type enhanced, 30.2 nCPM)
- UBE2V1 (ubiquitin conjugating enzyme E2 V1): (cell type enhanced, 57.3 nCPM)
- PLA2G4B: (group enriched, 9.0 nCPM)
- MRPS18B: (cell type enhanced, 12.0 nCPM)
- PIGW: (cell type enhanced, 2.4 nCPM)
- AIDA: (cell type enhanced, 67.8 nCPM)
- PYCR2: (cell type enhanced, 13.5 nCPM)
- PRR3: (cell type enhanced, 20.1 nCPM)
- SLC15A2 (solute carrier family 15 member 2): (cell type enhanced, 159.9 nCPM)
- DCAF7: (cell type enhanced, 91.9 nCPM)
- FAM220A: (cell type enhanced, 3.0 nCPM)
- PFDN5: (cell type enhanced, 46.8 nCPM)
- SLCO2B1: (group enriched, 659.0 nCPM)
- PSEN2: (cell type enhanced, 5.3 nCPM)
- MAD1L1: (cell type enhanced, 84.3 nCPM)
- PICALM: (cell type enhanced, 1365.1 nCPM)
- SYS1: (cell type enhanced, 9.7 nCPM)
- FAM180B: (cell type enhanced, 3.6 nCPM)
- SHTN1: (cell type enhanced, 708.4 nCPM)
- HCN3: (cell type enhanced, 2.1 nCPM)
- FLI1: (cell type enhanced, 514.2 nCPM)
- SIGLEC9: (cell type enhanced, 21.8 nCPM)
- SCIN: (cell type enhanced, 170.7 nCPM)
- MLXIPL: (cell type enhanced, 104.0 nCPM)
- SHISAL2A: (cell type enhanced, 20.9 nCPM)
- FNBP4: (cell type enhanced, 156.5 nCPM)
- SLC39A10: (cell type enhanced, 205.7 nCPM)
- SMIM10L1: (cell type enhanced, 8.7 nCPM)
- CYBB (cytochrome b-245 beta chain): (cell type enhanced, 358.1 nCPM)
- PRKACA: (cell type enhanced, 36.8 nCPM)
- HCG22: (cell type enriched, 133.7 nCPM)
- BIN2: (cell type enhanced, 175.4 nCPM)
- SLC4A7: (cell type enhanced, 618.3 nCPM)
- EDC4: (cell type enhanced, 9.8 nCPM)
- CLEC9A: (group enriched, 114.4 nCPM)
- NPIPA7: (cell type enhanced, 1.3 nCPM)
- PLCL2: (cell type enhanced, 495.4 nCPM)
- SOCS6 (suppressor of cytokine signaling 6): (cell type enriched, 554.2 nCPM)
- TPK1: (cell type enhanced, 250.4 nCPM)
- CLK2: (cell type enhanced, 16.0 nCPM)
- HTD2 (hydroxyacyl-thioester dehydratase type 2): (group enriched, 5.6 nCPM)
- RBAK: (group enriched, 12.8 nCPM)
- TNFSF12: (cell type enhanced, 20.7 nCPM)
- LY75: (cell type enriched, 69.9 nCPM)
- ZNF625: (group enriched, 8.5 nCPM)
- NPL: (cell type enhanced, 336.1 nCPM)
- TUBB: (cell type enhanced, 43.4 nCPM)
- MEF2A: (cell type enhanced, 3037.3 nCPM)
- DEMA1 (DPM1 ER membrane anchor 1): (cell type enhanced, 18.1 nCPM)
- HLA-DOA: (cell type enhanced, 20.0 nCPM)
- ASNS (asparagine synthetase (glutamine-hydrolyzing)): (cell type enhanced, 10.0 nCPM)
- SH2B3: (cell type enhanced, 153.7 nCPM)
- ZNF8: (group enriched, 4.5 nCPM)
- ATG4C: (cell type enhanced, 176.6 nCPM)
- ISY1 (ISY1 spliceosome associated protein): (cell type enhanced, 14.1 nCPM)
- LIPC: (cell type enhanced, 70.1 nCPM)
- SESN2: (cell type enhanced, 8.5 nCPM)
- ST3GAL3: (group enriched, 120.4 nCPM)
- CLEC2D: (cell type enhanced, 153.9 nCPM)
- SNX14: (cell type enhanced, 156.7 nCPM)
- SYT17: (cell type enhanced, 137.0 nCPM)
- ITGAL: (cell type enhanced, 56.3 nCPM)
- RWDD3: (cell type enhanced, 32.4 nCPM)
- ARHGAP12: (cell type enhanced, 468.8 nCPM)
- TRANK1: (cell type enhanced, 130.4 nCPM)
- PPT2 (palmitoyl-protein thioesterase 2): (cell type enhanced, 1.8 nCPM)
- SRGAP2: (group enriched, 2480.3 nCPM)
- C13orf46: (cell type enhanced, 2.9 nCPM)
- WIPF1: (cell type enhanced, 323.4 nCPM)
- DOCK4: (cell type enhanced, 6744.0 nCPM)
- STAMBPL1: (cell type enhanced, 148.9 nCPM)
- CPVL: (cell type enhanced, 249.9 nCPM)
- IFI30: (group enriched, 26.8 nCPM)
- MDC1: (cell type enhanced, 13.6 nCPM)
- TMEM169: (cell type enhanced, 16.7 nCPM)
- IFI16: (cell type enhanced, 411.3 nCPM)
- ENSG00000285082: (cell type enhanced, 84.8 nCPM)
- DIP2A: (cell type enhanced, 322.1 nCPM)
- LAIR1: (cell type enriched, 84.6 nCPM)
- CLEC5A: (cell type enhanced, 8.4 nCPM)
- LDLRAD4: (cell type enhanced, 1783.7 nCPM)
- PPP1R3B: (cell type enhanced, 8.7 nCPM)
- OTULINL: (cell type enhanced, 289.0 nCPM)
- AGPAT5: (cell type enhanced, 83.0 nCPM)
- STING1: (cell type enhanced, 30.7 nCPM)
- SIPA1L2: (cell type enhanced, 522.7 nCPM)
- TIMM23B (translocase of inner mitochondrial membrane 23 homolog B): (cell type enhanced, 63.1 nCPM)
- SRCAP: (cell type enhanced, 27.7 nCPM)
- TAB2 (TGF-beta activated kinase 1 (MAP3K7) binding protein 2): (cell type enhanced, 616.6 nCPM)
- BIN1: (cell type enhanced, 235.2 nCPM)
- INO80D: (cell type enhanced, 79.3 nCPM)
- MCF2L (MCF.2 cell line derived transforming sequence like): (cell type enhanced, 376.6 nCPM)
- GALT: (cell type enhanced, 15.3 nCPM)
- UVRAG: (cell type enhanced, 612.0 nCPM)
- TUBGCP5: (cell type enhanced, 42.1 nCPM)
- CD33: (cell type enhanced, 25.2 nCPM)
- PRAM1: (cell type enhanced, 107.0 nCPM)
- BACC1: (cell type enhanced, 6.9 nCPM)
- MARCHF3: (cell type enhanced, 462.1 nCPM)
- LY6G5B: (group enriched, 6.1 nCPM)
- LAT2: (cell type enhanced, 142.1 nCPM)
- STX7: (cell type enhanced, 442.5 nCPM)
- KLHL6: (cell type enhanced, 69.6 nCPM)
- EXOSC3: (cell type enhanced, 25.6 nCPM)
- ALG9: (cell type enhanced, 24.3 nCPM)
- PHETA2: (cell type enhanced, 2.6 nCPM)
- ARRB1: (cell type enhanced, 162.0 nCPM)
- FCHSD2: (cell type enhanced, 1168.0 nCPM)
- CHRNB1 (cholinergic receptor nicotinic beta 1 subunit): (cell type enhanced, 3.2 nCPM)
- NCKAP1L: (cell type enhanced, 262.5 nCPM)
- IFT80: (cell type enhanced, 43.9 nCPM)
- HHIPL1: (cell type enhanced, 10.3 nCPM)
- ARPC4: (cell type enhanced, 36.1 nCPM)
- ADIPOR2: (cell type enhanced, 121.7 nCPM)
- TBC1D30 (TBC1 domain family member 30): (cell type enhanced, 28.3 nCPM)
- ACY3: (cell type enhanced, 50.6 nCPM)
- KDM4A: (cell type enhanced, 30.5 nCPM)
- TTC13: (cell type enhanced, 103.1 nCPM)
- SERPINB9 (serpin family B member 9): (cell type enhanced, 301.7 nCPM)
- BOLA2B: (cell type enhanced, 4.3 nCPM)
- GAL3ST4: (cell type enhanced, 84.6 nCPM)
- ZNF469: (cell type enhanced, 8.9 nCPM)
- TLR5: (cell type enhanced, 75.6 nCPM)
- CHTF8 (chromosome transmission fidelity factor 8): (cell type enhanced, 19.9 nCPM)
- KCNMB1: (cell type enhanced, 137.5 nCPM)
- ABR: (cell type enhanced, 900.3 nCPM)
- GNG7: (cell type enhanced, 327.5 nCPM)
- HLA-DRB1: (cell type enhanced, 347.5 nCPM)
- PRAG1: (cell type enhanced, 73.0 nCPM)
- SURF6: (cell type enhanced, 13.4 nCPM)
- TNKS: (cell type enhanced, 187.7 nCPM)
- MRPL38 (mitochondrial ribosomal protein L38): (cell type enhanced, 15.8 nCPM)
- NEIL2: (cell type enhanced, 7.8 nCPM)
- CDC42: (cell type enhanced, 123.1 nCPM)
- EEF1G: (cell type enhanced, 38.4 nCPM)
- MAN2B1: (cell type enhanced, 71.6 nCPM)
- GPS2: (cell type enhanced, 38.6 nCPM)
- BFAR: (cell type enhanced, 24.5 nCPM)
- BLOC1S6: (cell type enhanced, 46.8 nCPM)
- CCL3L3: (group enriched, 10.0 nCPM)
- ASB2: (cell type enhanced, 2.4 nCPM)
- ZFTRAF1 (zinc finger TRAF-type and ring finger containing 1): (cell type enhanced, 40.2 nCPM)
- FZD2: (cell type enhanced, 14.1 nCPM)
- ZNF177: (cell type enhanced, 4.1 nCPM)
- FAM24B: (cell type enhanced, 10.0 nCPM)
- POU2F2: (cell type enhanced, 129.5 nCPM)
- PABPN1: (cell type enhanced, 108.5 nCPM)
- EPB41L2: (cell type enhanced, 1812.6 nCPM)
- PLSCR3: (group enriched, 2.1 nCPM)
- FKBP15: (cell type enhanced, 123.9 nCPM)
- HSF1: (cell type enhanced, 25.7 nCPM)
- ST6GALNAC3: (cell type enhanced, 2471.3 nCPM)
- FCAR: (cell type enhanced, 3.1 nCPM)
- C12orf42: (cell type enhanced, 72.5 nCPM)
- TMED7: (group enriched, 32.9 nCPM)
- THTPA: (cell type enhanced, 6.4 nCPM)
- PDGFB: (cell type enhanced, 120.0 nCPM)
- XNDC1N: (cell type enhanced, 27.2 nCPM)
- MTMR10: (cell type enhanced, 115.6 nCPM)
- COQ8A: (cell type enhanced, 22.8 nCPM)
- HSPA1A: (cell type enhanced, 1396.3 nCPM)
- TBXAS1: (cell type enhanced, 1054.5 nCPM)
- CDRT4: (cell type enhanced, 50.3 nCPM)
- NPIPB3 (nuclear pore complex interacting protein family member B3): (cell type enhanced, 5.2 nCPM)
- C6orf47: (cell type enhanced, 7.4 nCPM)
- ZNF66: (cell type enhanced, 28.1 nCPM)
- POLA2: (cell type enhanced, 22.7 nCPM)
- ASF1B: (cell type enhanced, 1.6 nCPM)
- SCARF1: (cell type enhanced, 19.5 nCPM)
- CTTNBP2: (cell type enhanced, 299.7 nCPM)
- B3GALNT2: (cell type enhanced, 46.5 nCPM)
- CLEC19A: (cell type enhanced, 28.8 nCPM)
- TAP1: (cell type enhanced, 7.7 nCPM)
- SH3BP1: (cell type enriched, 35.2 nCPM)
- PRKAG1: (cell type enhanced, 34.9 nCPM)
- ENSG00000285920: (group enriched, 3.3 nCPM)
- CLEC4A: (cell type enhanced, 15.1 nCPM)
- SGPP1: (cell type enhanced, 88.9 nCPM)
- MYO19: (cell type enhanced, 37.8 nCPM)
- TRIM26: (cell type enhanced, 29.8 nCPM)
- TAPBP: (cell type enhanced, 52.4 nCPM)
- ATP8B4: (cell type enhanced, 1156.7 nCPM)
- CTSO: (cell type enhanced, 18.8 nCPM)
- ZFHX3: (cell type enhanced, 1034.7 nCPM)
- WASHC4: (cell type enhanced, 300.4 nCPM)
- RASA4: (cell type enhanced, 12.1 nCPM)
- LTC4S: (cell type enhanced, 165.2 nCPM)
- ZNF623: (cell type enhanced, 17.8 nCPM)
- HLA-DMB: (cell type enhanced, 105.2 nCPM)
- LPCAT2: (cell type enhanced, 730.5 nCPM)
- ADAMTSL2: (cell type enhanced, 95.4 nCPM)
- PATL2: (cell type enhanced, 20.2 nCPM)
- ANKRD44: (cell type enhanced, 1514.8 nCPM)
- BTBD7 (BTB domain containing 7): (cell type enhanced, 231.6 nCPM)
- HLA-DRB5: (cell type enhanced, 124.5 nCPM)
- FAM177B (family with sequence similarity 177 member B): (cell type enhanced, 187.5 nCPM)
- CYTL1: (cell type enhanced, 77.7 nCPM)
- PADI1: (cell type enhanced, 3.0 nCPM)
- P2RY11: (cell type enhanced, 11.5 nCPM)
- IGSF6: (cell type enhanced, 120.1 nCPM)
- WDR83OS: (cell type enhanced, 7.7 nCPM)
- SMG8: (cell type enhanced, 3.6 nCPM)
- APPL2: (cell type enhanced, 417.1 nCPM)
- LILRB1: (group enriched, 73.1 nCPM)
- PTPRE: (cell type enhanced, 623.5 nCPM)
- ATF7: (cell type enhanced, 103.1 nCPM)
- ARHGEF6: (cell type enhanced, 250.7 nCPM)
- RUBCNL: (cell type enhanced, 239.5 nCPM)
- DLEU7: (cell type enhanced, 276.8 nCPM)
- ZMYM6: (cell type enhanced, 108.9 nCPM)
- ARHGAP24: (cell type enhanced, 4378.1 nCPM)
- PARVG (parvin gamma): (cell type enhanced, 85.6 nCPM)
- LAT: (cell type enhanced, 5.4 nCPM)
- CHKB: (cell type enhanced, 40.8 nCPM)
- BCO2: (cell type enhanced, 134.1 nCPM)
- GBGT1: (cell type enhanced, 16.4 nCPM)
- SIRAL2: (cell type enhanced, 170.6 nCPM)
- NLRP3: (cell type enhanced, 66.5 nCPM)
- ABCC4: (cell type enhanced, 943.8 nCPM)
- NME2: (cell type enhanced, 35.0 nCPM)
- PLCB2: (cell type enhanced, 109.5 nCPM)
- MMP11 (matrix metallopeptidase 11): (cell type enhanced, 1.3 nCPM)
- FCHO1: (cell type enhanced, 41.0 nCPM)
- PIWIL4: (cell type enhanced, 47.5 nCPM)
- TTLL3: (cell type enhanced, 52.9 nCPM)
- SLC2A5: (cell type enhanced, 179.4 nCPM)
- IGSF21: (cell type enhanced, 313.0 nCPM)
- TAP2: (cell type enhanced, 18.7 nCPM)
- ACAD11: (cell type enhanced, 45.3 nCPM)
- EEF1AKMT4: (cell type enhanced, 2.0 nCPM)
- C1RL: (cell type enhanced, 29.0 nCPM)
- ZGPAT: (cell type enhanced, 8.2 nCPM)
- ADGRG5: (cell type enhanced, 34.8 nCPM)
- GAB3: (cell type enhanced, 158.1 nCPM)
- CD302: (cell type enhanced, 118.4 nCPM)
- ERMAP: (cell type enhanced, 85.2 nCPM)
- DOCK11: (cell type enhanced, 287.3 nCPM)
- ARL5C (ARF like GTPase 5C): (group enriched, 17.0 nCPM)
- SRGAP2B: (group enriched, 457.6 nCPM)
- GRAP: (cell type enhanced, 6.0 nCPM)
- RNF125: (cell type enhanced, 87.6 nCPM)
- MLLT6: (cell type enhanced, 81.4 nCPM)
- PDLIM2: (cell type enhanced, 7.7 nCPM)
- SURF4: (cell type enhanced, 29.9 nCPM)
- TMT1A: (cell type enhanced, 106.2 nCPM)
- TGFBR2: (cell type enhanced, 559.4 nCPM)
- SRSF6: (cell type enhanced, 61.7 nCPM)
- CHD4: (cell type enhanced, 63.1 nCPM)
- RECK: (cell type enhanced, 153.0 nCPM)
- GIMAP8: (group enriched, 88.1 nCPM)
- BX664615.2: (cell type enhanced, 1.6 nCPM)
- MYO1F: (cell type enhanced, 301.5 nCPM)
- GRK3: (cell type enhanced, 315.8 nCPM)
- RAB39A: (cell type enhanced, 82.3 nCPM)
- ARL5A: (cell type enhanced, 284.5 nCPM)
- RNF31: (group enriched, 21.3 nCPM)
- GIMAP4: (cell type enhanced, 62.3 nCPM)
- SASH3: (cell type enhanced, 44.6 nCPM)
- PDE3B: (cell type enhanced, 490.4 nCPM)
- CORO7: (cell type enhanced, 45.2 nCPM)
- MOS: (cell type enhanced, 1.9 nCPM)
- INTS3: (cell type enhanced, 41.3 nCPM)
- HIVEP3 (HIVEP zinc finger 3): (cell type enhanced, 481.2 nCPM)
- BCAP29: (cell type enhanced, 55.1 nCPM)
- GCNT2: (group enriched, 243.6 nCPM)
- HSD17B11: (cell type enhanced, 67.9 nCPM)
- IFNGR1: (cell type enhanced, 673.8 nCPM)
- DACT3: (cell type enhanced, 17.0 nCPM)
- CHSY3: (cell type enhanced, 262.6 nCPM)
- HNRNPH1: (cell type enhanced, 366.4 nCPM)
- TLR1: (cell type enhanced, 200.8 nCPM)
- IFNAR2: (cell type enhanced, 47.3 nCPM)
- ADAP2: (cell type enhanced, 227.0 nCPM)
- TBC1D12: (cell type enhanced, 304.7 nCPM)
- MAML3: (cell type enhanced, 1515.1 nCPM)
- PARL: (cell type enhanced, 79.3 nCPM)
- IGFLR1: (cell type enhanced, 8.3 nCPM)
- LILRB2: (cell type enhanced, 12.5 nCPM)
- SPDYE17: (cell type enhanced, 15.7 nCPM)
- MSR1: (cell type enhanced, 172.5 nCPM)
- RGS10: (cell type enhanced, 334.6 nCPM)
- ZNF846: (cell type enhanced, 165.4 nCPM)
- BORCS5 (BLOC-1 related complex subunit 5): (cell type enhanced, 56.3 nCPM)
- DNAJC25 (DnaJ heat shock protein family (Hsp40) member C25): (cell type enhanced, 18.2 nCPM)
- IER3: (cell type enhanced, 81.1 nCPM)
- RNF103: (cell type enhanced, 25.1 nCPM)
- DEPDC5: (group enriched, 50.5 nCPM)
- RGS19: (cell type enhanced, 63.1 nCPM)
- EEFSEC: (cell type enhanced, 93.0 nCPM)
- AGPAT1: (cell type enhanced, 9.0 nCPM)
- BCKDHA: (cell type enhanced, 7.9 nCPM)
- TBCEL: (cell type enhanced, 30.3 nCPM)
- IL13RA1 (interleukin 13 receptor subunit alpha 1): (cell type enhanced, 309.8 nCPM)
- WBP1: (cell type enhanced, 14.5 nCPM)
- DUS4L: (cell type enhanced, 7.3 nCPM)
- TBC1D9 (TBC1 domain family member 9): (cell type enhanced, 279.9 nCPM)
- OPRL1: (cell type enhanced, 6.1 nCPM)
- ANKHD1: (group enriched, 209.2 nCPM)
- HDAC8: (cell type enhanced, 252.7 nCPM)
- CYSLTR1: (cell type enhanced, 82.2 nCPM)
- ENSG00000260861: (cell type enhanced, 1.1 nCPM)
- ARL17B: (cell type enhanced, 155.1 nCPM)
- NAV3: (cell type enhanced, 2147.8 nCPM)
- LENG9: (cell type enhanced, 23.1 nCPM)
- RNASEK: (cell type enhanced, 81.9 nCPM)
- A2M: (cell type enhanced, 848.5 nCPM)
- OPRM1: (cell type enhanced, 152.3 nCPM)
- SMIM48: (cell type enhanced, 19.1 nCPM)
- HAUS3: (cell type enhanced, 4.0 nCPM)
- MVB12B: (cell type enhanced, 261.9 nCPM)
- PLEKHM1: (cell type enhanced, 20.2 nCPM)
- SYNRG (synergin gamma): (cell type enhanced, 139.2 nCPM)
- IL17RA: (cell type enhanced, 224.2 nCPM)
- LPIN2: (cell type enhanced, 333.7 nCPM)
- RAPGEF1: (cell type enhanced, 521.9 nCPM)
- ZNF691: (cell type enhanced, 23.7 nCPM)
- ITGAM: (cell type enhanced, 200.5 nCPM)
- VPS33A: (group enriched, 27.9 nCPM)
- ERCC5: (group enriched, 49.0 nCPM)
- AARSD1: (group enriched, 14.5 nCPM)
- AGAP5: (cell type enhanced, 19.4 nCPM)
- MRM2: (cell type enhanced, 12.4 nCPM)
- LRCH1: (cell type enhanced, 583.4 nCPM)
- RIN3: (cell type enhanced, 423.5 nCPM)
- INSYN2B: (cell type enhanced, 63.3 nCPM)
- PGM5 (phosphoglucomutase 5): (cell type enhanced, 246.9 nCPM)
- WDFY4: (cell type enhanced, 419.1 nCPM)
- QKI: (cell type enhanced, 1857.9 nCPM)
- SYNJ2BP: (cell type enhanced, 1.5 nCPM)
- SNX18: (cell type enhanced, 124.7 nCPM)
- MRNIP: (cell type enhanced, 29.0 nCPM)
- SALL1: (cell type enhanced, 84.9 nCPM)
- LILRA1: (cell type enhanced, 16.1 nCPM)
- SFMBT2: (cell type enhanced, 2869.7 nCPM)
- TLR7: (cell type enhanced, 59.8 nCPM)
- MTMR9: (cell type enhanced, 56.0 nCPM)
- CYTH4: (cell type enhanced, 116.3 nCPM)
- ITCH: (cell type enhanced, 187.9 nCPM)
- EGLN1: (cell type enhanced, 95.8 nCPM)
- FGD2: (cell type enhanced, 284.7 nCPM)
- TOMM6: (group enriched, 18.5 nCPM)
- SAP25: (cell type enhanced, 34.1 nCPM)
- FMN1: (cell type enhanced, 316.0 nCPM)
